Category: Stress response: ER
Species: Caenorhabditis elegans
Database: WormCat

Genes (18):
atf-4, atf-6, C14B9.2, D2096.6, dnj-7, ero-1, F26F4.9, F41B4.3, idpc-2, idpc-5, ire-1, jamp-1, M04D5.1, pdi-6, pek-1, ufd-1, xbp-1, Y54G2A.18
